# ZNF589 (zinc finger protein 589)

Organism: Homo sapiens
Source: GTRD 20.06
Method: at least one ChIP-seq meta-cluster of the factor in the promoter, -1000 to +100 bp from the transcription start site

Bound genes (803):
ABCA10 ABCA17P ABCA3 ABCG1 AC003101.2 AC004917.1 AC005523.1 AC005828.4 AC007029.1 AC008572.1 AC008825.1 AC009133.4 AC009509.2 AC011731.1 AC012065.1 AC012506.2 AC016738.1 AC034102.3 AC073333.1 AC084871.1 AC087190.2 AC087521.3 AC090844.2 AC093503.1 AC096920.1
AC099811.5 AC100830.2 AC103724.3 AC104534.1 AC123595.2 AC126696.1 AC127496.5 AC139493.2 ACBD5 ACCS ACIN1 ACP5 ACRBP ACSF3 ACSL6 ACTB ACTG1 ADAM15 ADAM9 ADD1 ADGRB3 ADGRD1 AGER AGK AGK-DT
AHI1 AKAP13 AKR1A1 AKR1E2 AKT1S1 AL034548.1 AL109945.1 AL122008.1 AL136141.1 AL161937.1 AL353708.3 AL354919.1 AL356488.2 AL357033.3 AL360012.1 AL392086.1 AL590385.1 AL592164.1 AL592431.2 AL672277.1 AL731577.1 ALDH1A2 ALDH5A1 ALG6 ALKBH3-AS1
AMIGO1 ANK1 ANK3 ANKRD65 ANKS6 ANKZF1 ANO7 ANPEP AP005273.1 AP2A2 AP2S1 AP3B2 AP3M2 APBB1 AQP8 ARAF ARF4 ARHGEF12 ARID4A ARMH4 ARRDC2 ASAP3 ASIC4 ATF7IP2 ATG9A
ATP5F1A AVPI1 BABAM1 BANCR BARHL1 BCAT1 BCL7C BIN1 BMAL1 BOD1 BRD2 BRWD1 BSG BTG3-AS1 BUB3 C11orf21 C12orf76 C19orf38 C1orf74 C6orf89 CA1 CACTIN CALB1 CALM3 CAMKK2
CAMTA1 CAPG CARD8-AS1 CARMIL2 CASP2 CASS4 CASZ1 CBFA2T3 CCDC124 CCDC137 CCDC137P1 CCDC162P CCDC88A CCT7 CD22 CDCA3 CDK20 CDK5 CDK5RAP2 CDKL3 CDYL CENPA CEP131 CEP192P1 CFAP99
CFL1 CFL1P8 CHCHD2P1 CHD4 CHD7 CHEK1 CHMP3 CHMP4B CLCN7 CLDN14-AS1 CLEC16A CLP1 CLPB CLPX CLSTN1 CMTM3 CNOT1 CNOT10 CNPY3 COG3 COPS6 COSMOC COX16 COX6CP5 COXFA4
CP CPNE2 CRAMP1 CRCP CSMD1 CSTF3 CSTF3-DT CTSB CTU2 CXCL16 CXXC1 CYB5R4 CYP2W1 DCP1A DESI1 DGCR8 DHX40 DLGAP1-AS6 DMAC2L DNAAF5 DNAJB1 DNAJB11 DNAJB2 DNAJC5 DNHD1
DPP9 DRC4 DTNB DYNC1I2 ECH1 EHBP1L1 EHD1 EIF3B ENKUR ENSG00000004866 ENSG00000124224 ENSG00000163156 ENSG00000163602 ENSG00000169084 ENSG00000197536 ENSG00000198948 ENSG00000214145 ENSG00000223475 ENSG00000225138 ENSG00000225513 ENSG00000225670 ENSG00000227706 ENSG00000227910 ENSG00000228007 ENSG00000229947
ENSG00000230910 ENSG00000231471 ENSG00000231840 ENSG00000232546 ENSG00000232756 ENSG00000234494 ENSG00000235035 ENSG00000235084 ENSG00000235944 ENSG00000235945 ENSG00000236153 ENSG00000237301 ENSG00000237352 ENSG00000237436 ENSG00000237947 ENSG00000243024 ENSG00000244009 ENSG00000253258 ENSG00000253981 ENSG00000254119 ENSG00000254699 ENSG00000254732 ENSG00000254979 ENSG00000255136 ENSG00000255568
ENSG00000255968 ENSG00000256843 ENSG00000257065 ENSG00000257379 ENSG00000258186 ENSG00000259003 ENSG00000259899 ENSG00000260404 ENSG00000260498 ENSG00000261067 ENSG00000261092 ENSG00000261304 ENSG00000261471 ENSG00000261575 ENSG00000266929 ENSG00000266959 ENSG00000267001 ENSG00000267750 ENSG00000269307 ENSG00000269580 ENSG00000271361 ENSG00000273257 ENSG00000273331 ENSG00000273537 ENSG00000273596
ENSG00000273734 ENSG00000276805 ENSG00000277444 ENSG00000278773 ENSG00000279119 ENSG00000279565 ENSG00000279590 ENSG00000279713 ENSG00000279841 ENSG00000280247 ENSG00000281938 ENY2 EOGT EPB42 EPC1 EPC1-AS1 ERP29 ESD EXPH5 FAAP20 FADS1 FAM111A FARP2 FASN FAXDC2
FBXO15 FCHSD2 FCRLB FEM1A FGD6 FGGY FHL2 FLYWCH1 FNBP1 FOXK2 FRG1 FRG1-DT GAB2 GBA1 GCN1 GET4 GFI1B GGACT GLRA1 GNB1 GNB1-DT GNG4 GPR158 GRAP2 GRIK1-AS3
GSK3B GSK3B-DT GTF2IRD1 GYPA GYPB GZF1 H1-2 H2AC12 H2BC12 H3-3B H4C5 HERC1 HIF1A HLTF HM13 HMBOX1 HMBS HMGXB3 HP1BP3 HS1BP3-IT1 HSF2BP HSP90B1 HTR5A ICAM2 IFI16
IFI27 IFRD2 IFT140 IFT20 IGF1R IKBKB-DT IL1R1 IL23A INTS9 IQGAP2 IQGAP2-AS1 IRF2BP2 IRF9 JSRP1 KCNAB1 KCNK1 KCTD10 KDM3A KDM7A KDM7A-DT KHSRP KICS2 KIFC3 KLF1 KPNB1
KPNB1-DT KRABD3 KRT13 KRTAP2-4 LACTB2 LAMP1 LARP1B LASP1 LCOR LDLR LEMD2 LEPROTL1 LIMA1 LINC00607 LINC00958 LINC01215 LINC01257 LINC01275 LINC01287 LINC01629 LINC01686 LINC01732 LINC02093 LINC02613 LINC02683
LINC02772 LINC02777 LINC02863 LINC02985 LINC03023 LNCATV LOC100421775 LOC101927702 LOC101928525 LOC101929408 LOC101929566 LOC105369187 LOC105372738 LOC105379327 LOC107984948 LOC124906209 LOC124906348 LRRC41 LRRC8B LSM10 LTF LUC7L3 LUCAT1 LYN LYPLA1
LYSMD1 MAD1L1 MAG MAGOHB MAN2A2 MAPK13 MAPK8IP1 MARCHF2 MARCHF4 MASP1 MATN1-AS1 MAZ MDH1 MEF2C MEF2C-AS1 MEGF11 MELK Metazoa_SRP METTL3 MFAP1 MGRN1 MIER1 MILR1 MIR1205 MIR130AHG
MIR193A MIR223HG MIR3143 MIR3681HG MIR4441 MIR4729 MIR4766 MIR548AW MIR584 MIR7-3 MIR7-3HG MKKS MLLT10 MLXIP MPND MPV17L2 MR1 MRFAP1 MRGBP MRPS30 MRPS30-DT MTMR4 MUS81 MXD1 MYCL
MYL6 MYL6B-AS1 MYO5B NADK2 NAGLU NCOA2 NDUFB5 NEUROD4 NFASC NFATC3 NFE2 NFIX NFX1 NFYA NFYB NOP53 NOS3 NOSIP NPEPPS NPEPPSP1 NRXN3 NSD1 NSUN5 NUCB2 NUDCD1
NUMA1 NUMBL OARD1 OAZ1 ODAD3 OLA1 OPLAH ORMDL3 OSBP2 OTUD7A P4HB PAFAH2 PANK4 PCBP1-AS1 PCK2 PCMTD2 PEX16 PFKFB2 PGP PHF12 PHF21A PI16 PKD1L2 PKN1 PLA2G6
PLAU PLEKHF2 PLSCR2 PNPO POLDIP3 POLR1H POLR1HASP PPM1A PPM1E PPOX PPP1R12C PPP1R15A PPP5D1P PPP6R1 PPRC1 PPT1 PRKCA PRKCE PRKCSH PRKD1 PRMT3 PRR11 PRR13 PRR5 PRSS2
PSMA3-AS1 PTBP1 PTBP3 PTK2 PTPN22 PTPRN PTPRN2 PTPRS PUM1 PXMP4 QTGAL RAB30 RAB30-DT RAB5IF RAB7A RABGAP1L RABGAP1L-DT RAD51C RAD9B RALGDS RANBP10 RANBP2 RBBP4 RBL1 RDUR
RELL1 RERE RFC1 RHOA RHOG RIN3 RIPOR3 RN7SKP168 RN7SKP192 RN7SL371P RNA5SP60 RNA5SP96 RNF166 RNF167 RNF227 RNU1-108P RNU11 RNU12 RNU5E-1 RNU5E-4P RNU5F-1 RNU6-1216P RNU6-169P RNU6-218P RNU6-299P
RNVU1-15 RNVU1-34 RNVU1-4 RPF1 RPL10P7 RPL24 RPL31 RPL36P10 RPS26 RRP1B RUMY1 RUNDC3A RUNX1T1 S100A2 S100Z SACK1A SAMD9L SAP30 SAP30-DT SCAMP5 SCAND3 SCARNA2 SCG2 SCG3 SCMH1
SCRIB SCRT1 SCUBE1-AS1 SDE2 SDHAP2 SEC24C SELENOH SELPLG SEPTIN7P9 SESN2 SETD4 SFI1 SGTA SH3GL1 SH3TC2-DT SHLD1 SIAH1 SKA2 SKIL SLC14A1 SLC25A11 SLC25A45 SLC25A6 SLC35F6 SLC39A3
SLC48A1 SLC4A2 SLC67A1 SLC7A5 SLC7A5P1 SLC9A3-OT1 SLK SLMAP SLX4IP SMARCA4 SMG1P3 SMPD4P1 SNAP25-AS1 SND1 SNHG32 SNHG5 SNORD48 SNRNP35 SNX12 SOD2 SPG11 SPI1 SPINK4 SPNS1 SRD5A3-AS1
SREBF1 SRGAP2 SRRM2 SSH1 ST3GAL2 ST7-OT4 STAP2 STAT5B STC2 STK25 STRIP1 STX18 STX18-AS1 SULT2B1 SUMO2 SUMO3 SUPV3L1 SYNRG SYP TAL1 TANC1 TASOR2 TBC1D17 TBC1D20 TBC1D4
TBCCD1 TBL1X TBX6 TCERG1 TCTA TEDC1 TEX14 THUMPD2 TIMM21 TIPRL TK2 TLCD2 TM2D2 TM4SF19 TMA7B TMBIM1 TMBIM6 TMED1 TMEM11 TMEM11-DT TMEM116 TMEM167B TMEM181 TMEM268 TMEM273
TNFAIP1 TNFRSF10A TNFRSF10A-DT TOLLIP TOLLIP-DT TOR1AIP1 TPH2 TRAJ23 TRIB3 TRIM29 TRIM59 TRIM59-IFT80 TRIP6 TRPC4AP TSC1 TSC22D1 TSLIG1 TSNAXIP1 TSPAN31 TSSK3 TTC39A TTC41P TULP2 TYK2 UBA5
UBALD2 UBE2D2 UBE2E2 UBE2E2-DT UBE2E3 UBE2O UBE2V1P4 UBE3C UBE3D UBR3 UNK USP20 USP28 USP31 USP36 USP6NL USP9X UTP11 VEZT VILL VOPP1 VPS29 VWA7 WBP1 WDPCP
WDR36 WDSUB1 WSB1 WTAP XKR9 XPO6 YJU2 YPEL4 Y_RNA Z93241.1 ZBTB14 ZC3H12A ZEB2 ZEB2-AS1 ZFYVE1 ZFYVE28 ZNF175 ZNF280D ZNF331 ZNF341-AS1 ZNF350 ZNF451 ZNF48 ZNF484 ZNF585A
ZNF649 ZNF77 ZSCAN31
